Set: Basal cell:Airway Epithelium
Species: Homo sapiens
Database: Enrichr library CellMarker Augmented 2021
Set type: marker genes of a cell type
Resource: http://biocc.hrbmu.edu.cn/CellMarker/

Genes (98):
- NHERF2 (NHERF family PDZ scaffold protein 2)
- ACTN4 (actinin alpha 4)
- SLC39A1 (solute carrier family 39 member 1)
- CYB5R3 (cytochrome b5 reductase 3)
- PHLDA2 (pleckstrin homology like domain family A member 2)
- BOK (BCL2 family apoptosis regulator BOK)
- KDELR1 (KDEL endoplasmic reticulum protein retention receptor 1)
- RRAS (RAS related)
- QSOX1 (quiescin sulfhydryl oxidase 1)
- LMNA (lamin A/C)
- SDC1 (syndecan 1)
- SRPX2 (sushi repeat containing protein X-linked 2)
- GPC1 (glypican 1)
- SHB (SH2 domain containing adaptor protein B)
- DAG1 (dystroglycan 1)
- TEAD3 (TEA domain transcription factor 3)
- SIX5 (SIX homeobox 5)
- PLOD3 (procollagen-lysine,2-oxoglutarate 5-dioxygenase 3)
- FAM114A1 (family with sequence similarity 114 member A1)
- IGFBP6 (insulin like growth factor binding protein 6)
- POLR2L (RNA polymerase II, I and III subunit L)
- PTTG1IP (PTTG1 interacting protein)
- PXDC1 (PX domain containing 1)
- STEAP3 (STEAP3 metalloreductase)
- KIF1C (kinesin family member 1C)
- P4HA2 (prolyl 4-hydroxylase subunit alpha 2)
- P4HB (prolyl 4-hydroxylase subunit beta)
- GPX8 (glutathione peroxidase 8 (putative))
- ZNF205 (zinc finger protein 205)
- NECTIN2 (nectin cell adhesion molecule 2)
- SERPINH1 (serpin family H member 1)
- PLOD1 (procollagen-lysine,2-oxoglutarate 5-dioxygenase 1)
- KDELR2 (KDEL endoplasmic reticulum protein retention receptor 2)
- CARD10 (caspase recruitment domain family member 10)
- FSTL3 (follistatin like 3)
- GNG12 (G protein subunit gamma 12)
- MGAT4B (alpha-1,3-mannosyl-glycoprotein 4-beta-N-acetylglucosaminyltransferase B)
- CD63 (CD63 molecule)
- ARPC1A (actin related protein 2/3 complex subunit 1A)
- SPR (sepiapterin reductase)
- FKBP9 (FKBP prolyl isomerase 9)
- CNOT12 (CCR4-NOT transcription complex subunit 12)
- ITGB5 (integrin subunit beta 5)
- CDR2L (cerebellar degeneration related protein 2 like)
- SHC1 (SHC adaptor protein 1)
- CD276 (CD276 molecule)
- LAMB2 (laminin subunit beta 2)
- TSPAN9 (tetraspanin 9)
- EHD2 (EH domain containing 2)
- CCND1 (cyclin D1)
- SYDE1 (synapse defective Rho GTPase activating protein 1)
- HSPG2 (heparan sulfate proteoglycan 2)
- SMTN (smoothelin)
- HDLBP (high density lipoprotein binding protein)
- RAB13 (RAB13, member RAS oncogene family)
- FBLIM1 (filamin binding LIM protein 1)
- HYAL2 (hyaluronidase 2)
- PARVA (parvin alpha)
- ITGA3 (integrin subunit alpha 3)
- IL17RC (interleukin 17 receptor C)
- CTTN (cortactin)
- GAS2L1 (growth arrest specific 2 like 1)
- PPIC (peptidylprolyl isomerase C)
- ADAM15 (ADAM metallopeptidase domain 15)
- SDC4 (syndecan 4)
- CDC42EP1 (CDC42 effector protein 1)
- MAP3K6 (mitogen-activated protein kinase kinase kinase 6)
- TMED9 (transmembrane p24 trafficking protein 9)
- VAT1 (vesicle amine transport 1)
- TRIP10 (thyroid hormone receptor interactor 10)
- TNFRSF12A (TNF receptor superfamily member 12A)
- FAM234A (family with sequence similarity 234 member A)
- TMEM54 (transmembrane protein 54)
- SH3GL1 (SH3 domain containing GRB2 like 1, endophilin A2)
- GPAA1 (glycosylphosphatidylinositol anchor attachment 1)
- SLC4A2 (solute carrier family 4 member 2)
- CD151 (CD151 molecule (Raph blood group))
- BCAR1 (BCAR1 scaffold protein, Cas family member)
- SDF4 (stromal cell derived factor 4)
- SERINC2 (serine incorporator 2)
- TSPAN4 (tetraspanin 4)
- TAX1BP3 (Tax1 binding protein 3)
- TM4SF1 (transmembrane 4 L six family member 1)
- HSPB1 (heat shock protein family B (small) member 1)
- S100A16 (S100 calcium binding protein A16)
- AGRN (agrin)
- SNX33 (sorting nexin 33)
- S100A13 (S100 calcium binding protein A13)
- GNA11 (G protein subunit alpha 11)
- MYO1C (myosin IC)
- BMP1 (bone morphogenetic protein 1)
- PVR (PVR cell adhesion molecule)
- RHBDF1 (rhomboid 5 homolog 1)
- GIPC1 (GIPC PDZ domain containing family member 1)
- RHOC (ras homolog family member C)
- EPHA2 (EPH receptor A2)
- NR2F6 (nuclear receptor subfamily 2 group F member 6)
- MARVELD1 (MARVEL domain containing 1)
